Organism: Homo sapiens
Source: Harmonizome dataset ProteomicsDB Cell Type and Tissue Protein Expression Profiles
Set type: cell type or tissue
Association: protein-cell type or tissue associations by differential expression of protein across tissues and cell types
Measurement: protein expression by mass spectrometry

High expression (653):
GCDH, RSU1, SNAP23, ANO6, INF2, PPM1A, MTMR12, ARAP1, UGGT1, STXBP2, VCL, TLN1, ITSN2, ARRB1, SEPTIN7, ATP2C1, ITGB1, DCTN1, GRIPAP1, SCAMP4, ARHGAP18, KIF2A, SSBP1, LMF2, FLII,
AMPD2, RHEB, PTP4A2, TAF6, CRLF3, ROCK1, HEATR3, STRN, MYLK, EXOC5, LZIC, RAB35, PHKB, RPL13, BRCC3, RAB1A, RBM22, RAB8A, PSMD9, IST1, TPM4, VPS13C, RUFY1, GLTP, PDPR,
LUC7L2, CCS, ILK, STK24, CNPY3, WDR44, GRB2, PIP4K2A, TGOLN2, VASP, ZZEF1, RIPK1, RPIA, UNC45A, ROCK2, TMOD3, IKBKG, WASF2, USP47, GLOD4, ACAP2, TAOK3, LYPLA1, SLC27A4, RPA1,
THYN1, LIMS1, LRBA, SNX6, SNF8, PHPT1, SREK1, EXOC7, OPA1, VPS36, REEP5, NDUFB5, USP19, CDC50A, SNRPA, ALDH16A1, MYO18A, STK38, COX6B1, CAST, M6PR, TSNAX, BCKDHB, CHMP2A, FLOT2,
NIT1, RAD50, NCDN, GGA1, PICALM, ARMC1, CRELD2, UBTF, EXOC8, STX7, NIT2, ARFGAP2, DDX23, CFAP20, GLMN, STK10, PACSIN2, PRKCD, STRN4, FHOD1, RP2, MRPS15, HK1, FAM114A2, DIAPH1,
PTPN11, BRK1, RBBP5, SEC62, PPWD1, MAIP1, OXR1, VPS13A, SH3GLB2, CHMP7, ARFGEF1, KPNA1, PPP2CA, PPP2R5A, NDUFA2, PDP1, ATP6V1G1, ADAM10, RAB6A, SERPINB1, AGFG1, HEBP2, VPS18, PIK3C2A, NBAS,
SLC25A24, PNO1, ATP6V1C1, LSG1, SNAP29, PTPN12, NDUFB7, CDC27, VPS52, TMF1, NUB1, STX4, CLTA, UBE2O, WDR11, LMNB2, ATP6V1H, DBNL, GMPR2, ABHD16A, ANKHD1-EIF4EBP3, DNAJB6, PEX19, UBA3, YWHAG,
SH3BP1, CTCF, DCTN2, GNA13, WBP2, STAMBP, PPM1B, GABPA, EIF2D, NFKB1, IMPA1, CPNE1, CWF19L1, COX7A2L, SACM1L, EIF3H, USP15, TAOK1, RPRD1B, GLYR1, DERA, FLOT1, ADD1, EXOC1, BAX,
GPD2, ARHGEF1, PPP5C, BCAP31, ARF5, TPM2, MED15, CARS1, TMX3, NUCB1, RETREG3, WDR33, TRIP12, PGM2, ADRM1, TPP2, PPIP5K2, CC2D1A, GMFB, TBCB, PPIL3, CASP6, NNT, PDIA5, DHRS7,
USP7, STAT3, APEH, TOLLIP, EXOC2, NHLRC2, CHMP1A, HEATR5B, HARS2, RNF31, DCTN4, BABAM2, CLTB, POLR1D, NT5C3A, EIF4G3, DTD1, TMED4, MMUT, DNAJC8, CMAS, KDSR, DR1, MESD, SH3GLB1,
EPB41, VKORC1L1, SLC25A22, GOLGA2, ERBIN, WBP11, RNF213, USP24, TIMCC, METAP2, COG4, CNOT2, EPS15L1, CGGBP1, MAP2K4, TSLIG3B, SNX17, NUMB, MOB4, ASH2L, AP3S1, EEA1, CFDP1, RPL34, CCDC25,
PRKAR2A, STXBP3, GSS, ISCU, CNOT11, TOR1AIP1, PEPD, ALG1, PDCD4, ADPGK, PTPN23, FKBP5, UBL4A, TPM3, PIGT, GSR, EIF4G2, BAG5, RWDD1, ANXA7, SRP9, FKBP15, XPO4, UQCRQ, RAB10,
HECTD1, RAP1A, COTL1, RAB18, NAA25, UQCRH, HGS, AP1G1, LSM7, RTF2, LRRFIP1, SWAP70, DNM1L, TMEM245, RDH13, RNF40, EHD1, ARFGAP3, HTT, PIK3R4, NAPG, VAPA, SRPK2, SEPTIN9, PFDN1,
MFN2, AKAP8L, PPM1F, GRK2, SMCHD1, MLEC, DNAJC9, PANK4, EMC4, ACTR10, HMGN1, METTL1, RABGAP1, VPS28, RECQL, CASP3, SEC23IP, GNAS, CHMP2B, AGL, METAP1, PPP4R1, SRI, SH3GL1, WASHC5,
PKN1, LYAR, WDR48, PAFAH1B1, COX4I1, SMARCB1, SAFB2, TIMMDC1, SMC1A, PACS1, CAPN1, SAE1, RRBP1, KIF13B, TPM1, IDH3A, DUSP3, CBX1, VPS26B, XPNPEP1, STAG2, IK, NSFL1C, WARS1, LUC7L3,
VPS33A, CHCHD3, LASP1, GALNT2, MCU, SF1, ASMTL, PSMA7, CWC15, PGD, PYM1, OSBPL8, CYFIP1, GPX4, DNAJC3, DCTN3, RHOG, STK39, KTN1, ATP6V1B2, CTTN, EGLN1, NUCB2, EMC8, VBP1,
CAP1, IGBP1, PDXK, UBA6, MRPS6, PTPN1, MTA2, EIPR1, ABI1, NCBP2, SNRPF, PURB, PAPOLA, COPS7B, CORO7, EEFSEC, VTA1, ZYX, PTRHD1, DLST, AHCYL1, COPS7A, HNRNPA0, PPP1R11, INTS13,
ARHGEF7, PPP3CA, NXF1, SCAF4, RABGGTA, VPS29, NDUFA10, RALB, SAMHD1, CTSA, SH3BGRL, COXFA4, ATG3, MTPN, INTS7, SARNP, TRIR, RDH11, NBN, GPS1, CARS2, NDUFA5, GTPBP1, LNPK, CHMP6,
ATP5F1D, SLK, RRM2B, BPTF, NAPA, RTF1, RO60, TPMT, COPS3, GNAI3, FAH, NDUFA12, PDCL3, NEDD8, SPTLC2, CAPZB, APPL1, CUL5, MAGED2, CLIP1, MYO9B, ACADM, MYH9, MORC3, VPS4A,
GSN, ANAPC7, PREB, SLC39A7, CDC42, DDX19A, UTRN, TSFM, DNAJC13, POLR2C, MACF1, DCUN1D5, NUP58, ADA, MON2, EPS15, GGCT, ALG5, NDUFB1, ANXA11, SUCLA2, SEC16A, RAB3GAP2, POLR3A, ARHGAP17,
SKIC2, UBE2V2, WASHC4, LUC7L, WNK1, PIN4, TARDBP, FAF1, SMC3, TFAM, TIPRL, KLC1, TXNDC9, RALGAPB, OSGEP, GOLGA3, GLB1, NT5C, ENSA, HNRNPUL1, PI4KA, CMPK1, NPLOC4, TAB1, GOLPH3,
NDUFS6, MOGS, CORO7-PAM16, SNX12, NUDT2, CORO1C, EIF4E2, RASA1, VCPIP1, NDUFV1, CRNKL1, HARS1, THUMPD3, NPC2, SAFB, PDCD6IP, CDC73, NUDCD2, LYPLA2, RAD23A, NIPBL, LMNB1, NUP153, TJP2, AP1M1,
RNMT, PSMA6, DRG2, PSME3IP1, SNX2, AK2, SNRPB2, UGP2, EML4, SNX27, SMG8, TTC1, CBFB, CDK12, CIAPIN1, CDK5RAP3, POLR2E, FAM120A, SEPTIN6, PPP4C, CHMP5, PDLIM1, EZR, SH3BGRL3, DDX24,
ATP5PD, ME2, ETHE1, SELENOF, MVD, SUPT16H, HIBCH, GYS1, GIT1, AIP, DPP9, MYH14, TMEM126A, C11orf58, SLC4A1AP, NCKIPSD, UBR4, VPS11, UBXN4, DBN1, KGD4, COASY, PAXX, CIRBP, FLNA,
ARL6IP5, CKAP5, PITHD1, SCFD1, PLPBP, EFHD2, LRRC47, NAGK, SUCLG2, IRGQ, TBC1D10B, COMMD8, KIF5B, SDHB, CYRIB, NUP50, PPIF, NCOA5, TBCA, ARGLU1, PPP1R12A, DYNC1I2, PRKAR1A, ANAPC1, RALA,
BTAF1, IRF2BP1, ADSS2, ATP5ME, ACTR3, ACTN1, WTAP, DEK, EIF3A, FNTA, EHD4, NOSIP, CDKN2AIP, NOP9, PRPF6, PLRG1, PRPF38B, CLINT1, HCFC1, ZC3HC1, DRG1, HSPA14, ATP13A1, BUD31, BABAM1,
SNX1, TTC27, MPST

Low expression (29):
NUP43, BTF3L4, RING1, PAFAH1B2, XPOT, TUBB8, ITPA, PAFAH1B3, RTN3, MIF, UTP20, POLD2, NME1, EEF1B2, TIMM17B, RPSA, TUBB, ODR4, GLRX5, ATP2B1, HSP90AB1, LSM1, PRKCI, ACTG1, CTNND1,
RFC5, TUBB4B, NTMT1, VAT1

Gene set: PBMC cell line
